Gene set: TG(22:2(13Z,16Z)/20:4(5Z,8Z,11Z,14Z)/20:4(8Z,11Z,14Z,17Z))
Species: Homo sapiens
Database: Harmonizome dataset HMDB Metabolites of Enzymes
Link: http://www.hmdb.ca/metabolites/HMDB54536
Set type: metabolite
Association: protein-metabolite associations by manual literature curation
Measurement: association by literature curation

Genes (34):
PNPLA4, PNLIPRP1, LIPC, LPL, SLC27A1, APOC3, LIPA, LIPE, MGLL, LIPG, DGAT1, CPT2, APOB, CPT1A, MOGAT2, LIPF, APOA5, CES1, CD36, MOGAT3, APOA4, PNLIPRP2, P4HB, PNPLA3, CETP,
CPT1B, MTTP, APOA1, PLB1, DGAT2, APOE, PNLIP, MOGAT1, CEL
